[Eubacterium] cellulosolvens: curated Gene Ontology annotations
Source: UniProt-GOA
Evidence codes: EXP inferred from experiment

cellobiose epimerase activity (molecular function, GO:0047736)
- ce13 (Cellobiose 2-epimerase): enables, EXP PMID:18710396
